anion transport
Homo sapiens, miEAA, miRPathDB GO Biological process mature

microRNAs (4):
- hsa-miR-33a-5p
- hsa-miR-451a
- hsa-miR-335-5p
- hsa-miR-27a-3p
